Organism: Mus musculus
Source: MSigDB 2026.2.Mm, Mammalian Phenotype Ontology

Members (10):
Chuk, Edn1, Eya1, Foxi3, Frem2, Hoxa2, Irf6, Pax8, Tbx1, Tfap2a

Gene list: MP_ABSENT_OUTER_EAR
absence of the auricles or external acoustic meatus
Exact source: MP:0005579
